negative regulation of CD40 signaling pathway
Canis lupus familiaris, Gene Ontology annotations

Any process that stops, prevents or reduces the frequency, rate or extent of signaling via the CD40 signaling pathway.

Identifier: GO:2000349
Synonyms: negative regulation of CD40 signalling pathway
Parent terms: is a negative regulation of signal transduction; is a regulation of CD40 signaling pathway
Regulates: negatively regulates CD40 signaling pathway
Aspect: biological process
Evidence codes: IEA electronic annotation

Genes annotated directly (1):
- SLAMF1 (signaling lymphocytic activation molecule family member 1): involved in, IEA
